Relations of Homo sapiens CLDN7 in MSigDB transcription factor motif sets, through Pathway Commons

CLDN7 has its expression controlled by ATF1; ATF2; ATF3; CREB1; E4F1; ELK1; FOXO4; GATA1; JUN; MYOD1; RXRA; SP1; TCF3; TFAP2A; TFAP2C; ZEB1.